Diseases Of DNA Repair R-HSA-9675135
Homo sapiens, Enrichr library Reactome 2022

Set type: genes taking part in a curated pathway
Resource: https://reactome.org/download-data

Genes (51):
- BRCA2 (BRCA2 DNA repair associated)
- RFC5 (replication factor C subunit 5)
- RMI1 (RecQ mediated genome instability 1)
- RFC3 (replication factor C subunit 3)
- BLM (BLM RecQ like helicase)
- POLR1A (RNA polymerase I subunit A)
- RAD50 (RAD50 double strand break repair protein)
- PMS2 (PMS1 homolog 2, mismatch repair system component)
- RRAD (RRAD, Ras related glycolysis inhibitor and calcium channel regulator)
- RBBP8 (RB binding protein 8, endonuclease)
- RPA3 (replication protein A3)
- BARD1 (BRCA1 associated RING domain 1)
- EXO1 (exonuclease 1)
- MLH1 (mutL homolog 1)
- HUS1 (HUS1 checkpoint clamp component)
- ATM (ATM serine/threonine kinase)
- MSH2 (mutS homolog 2)
- RAD9B (RAD9 checkpoint clamp component B)
- DNA2 (DNA replication helicase/nuclease 2)
- BRCA1 (BRCA1 DNA repair associated)
- RMI2 (RecQ mediated genome instability 2)
- MSH6 (mutS homolog 6)
- KAT5 (lysine acetyltransferase 5)
- RAD17 (RAD17 checkpoint clamp loader component)
- PALB2 (partner and localizer of BRCA2)
- RAD51 (RAD51 recombinase)
- RAD51C (RAD51 paralog C)
- RHNO1 (RAD9-HUS1-RAD1 interacting nuclear orphan 1)
- RFC4 (replication factor C subunit 4)
- TOPBP1 (DNA topoisomerase II binding protein 1)
- WRN (WRN RecQ like helicase)
- SERPINA2 (serpin family A member 2 (gene/pseudogene))
- SEM1 (SEM1 26S proteasome subunit)
- NEIL3 (nei like DNA glycosylase 3)
- OGG1 (8-oxoguanine DNA glycosylase)
- MUTYH (mutY DNA glycosylase)
- BRIP1 (BRCA1 interacting DNA helicase 1)
- RFC2 (replication factor C subunit 2)
- TOP3A (DNA topoisomerase III alpha)
- RAD9A (RAD9 checkpoint clamp component A)
- MSH3 (mutS homolog 3)
- RAD51B (RAD51 paralog B)
- ARTN (artemin)
- NEIL1 (nei like DNA glycosylase 1)
- RAD51AP1 (RAD51 associated protein 1)
- POLR1B (RNA polymerase I subunit B)
- XRCC2 (X-ray repair cross complementing 2)
- NTHL1 (nth like DNA glycosylase 1)
- MRE11 (MRE11 double strand break repair nuclease)
- ATRIP (ATR interacting protein)
- RAD51D (RAD51 paralog D)
